Retinal arteriolar occlusion
Homo sapiens, Human Phenotype Ontology gene annotations

Blockage of retinal arteriole, generally associated with interruption of blood flow and oxygen delivery to affected regions of the retina. This can affect the inner or mid-retinal structures.

Identifier: HP:0007985
Synonyms: Blocked retinal arteriole; Blocked retinal artery
Parent terms: is a Abnormal retinal arterial/arteriolar morphology

Genes with this phenotype in their diseases (2):
- BEST1 (bestrophin 1): autosomal dominant vitreoretinochoroidopathy (OMIM:193220)
- F12 (coagulation factor XII): Congenital factor XII deficiency (ORPHA:330, occasional)
